Organism: Arabidopsis thaliana
Source: Gene Ontology annotations
Aspect: molecular function
Evidence codes: IEA electronic annotation

Genes annotated directly (2):
- AT2G31810: enables, IEA
- VAT1 (VALINE-TOLERANT 1): enables, IEA

GO term: acetolactate synthase regulator activity
Binds to and modulates the activity of acetolactate synthase.
Identifier: GO:1990610
Parent terms: is a enzyme regulator activity
